GO term: establishment of Golgi localization
Species: Rattus norvegicus
Database: Gene Ontology annotations
Description: The directed movement of the Golgi to a specific location.
Identifier: GO:0051683
Synonyms: establishment of Golgi apparatus localization; establishment of Golgi body localization; establishment of Golgi localisation
Parent terms: is a Golgi localization; is a establishment of localization in cell; is a establishment of organelle localization
Aspect: biological process
Evidence codes: IBA biological aspect of ancestor; IEA electronic annotation; IMP mutant phenotype; ISO sequence orthology; ISS sequence or structural similarity

Genes annotated directly (4):
- Arhgap21 (Rho GTPase activating protein 21): involved in, IBA; IEA; ISO
- Cdc42 (cell division cycle 42): involved in, IMP PMID:20525016
- Copg1 (coat protein complex I subunit gamma 1): involved in, IMP PMID:20525016
- Ripor1 (RHO family interacting cell polarization regulator 1): involved in, ISS; ISO

Genes annotated directly: involved in, ISO (4):
Pdcd10, Ywhaz, Stk25, Nherf1
